Organism: Drosophila melanogaster
Source: FlyBase gene groups

Members (1):
- Uba5 (Ubiquitin-like activating enzyme 5)

Gene group: Ufm1 activating enzymes (UFM1AE)
Identifier: FBgg0001231
Parent terms: subgroup of E1 ubiquitin-like activating enzymes (E1)
